Relations of Homo sapiens CTBP1-DT in curated interaction databases, through Pathway Commons

CTBP1-DT interacts with PLSCR1 (BioGRID) [PMID 16189514]; PSMA3 (BioGRID) [PMID 25416956]; YTHDC1 (BioGRID) [PMID 34048709].